# BL561 (COPS2)

Organism: Homo sapiens
Source: Harmonizome dataset NURSA Protein Complexes
Set type: protein complex
Association: protein-protein complex associations by identification of protein in complex recovered using IP-MS
Measurement: protein complex by immuno-precipitation followed by mass spectrometry

Genes (89):
ACTB ACTC1 ACTL6A ALDOA ARFGAP2 CCT6A CLASP1 CLASP2 CLIC1 CNOT3 COPS8 COPZ1 DCD DDB1 DDX46 DDX52 DMBT1 DSG1 EEF1A1 EEF1A2 EIF4A3 ENO1 FEN1 FIP1L1 GTF2I
GTPBP1 HEATR5A HNRNPD HNRNPK HNRNPU HSP90AA1 HSP90AB1 HSPA1B HSPA5 HSPA6 HSPA8 HSPD1 KIF22 KIF23 KIF2C KPNB1 LIMCH1 LMNA LTF MAGED2 MATR3 MSH6 NFATC2IP NOLC1 NUP107
NUP153 PARP1 PATL1 PCBP1 PCBP2 PDS5A PFN1 PLOD1 PLOD3 PUM1 RACGAP1 RAVER1 RFC1 RFC3 RFX5 RPL12 RPRD2 RUVBL1 RUVBL2 RXRB S100A9 SCAF4 SCAF8 SEPTIN2 SQSTM1
SYMPK TANC1 TARDBP TKT TMPO TOP2A TPI1 TUBA1B TUBA3E TUBB VIM WDR48 XPO1 ZMYM1
